Relations of Homo sapiens RD3 in MSigDB transcription factor motif sets, through Pathway Commons

RD3 has its expression controlled by FOXA1; TFCP2.